Thymic epithelial cell (TEC), Thymus
Homo sapiens, CellMarker 2.0

Papers: Generation of functional human thymic cell from induced pluripotent stem cell. The Journal of allergy and clinical immunology 2021 (PMID 34331993)
Tissue: Thymus
Condition: normal

Marker genes (8):
- CCL25 (C-C motif chemokine ligand 25): experiment (PMID 34331993)
- CXCL12 (C-X-C motif chemokine ligand 12): experiment (PMID 34331993)
- DLL4 (delta like canonical Notch ligand 4): experiment (PMID 34331993)
- FOXN1 (forkhead box N1): experiment (PMID 34331993)
- KRT5 (keratin 5): experiment (PMID 34331993)
- KRT8 (keratin 8): experiment (PMID 34331993)
- PRSS16 (serine protease 16): experiment (PMID 34331993)
- PSMB11 (proteasome subunit beta 11): experiment (PMID 34331993)
